Gene list: LINC01543
Species: Homo sapiens
Database: Enrichr library lncHUB lncRNA Co-Expression
Set type: genes whose expression correlates most with the named gene across public RNA-seq samples
Resource: https://amp.pharm.mssm.edu/lnchub/

Genes (100):
- ADGRF3 (adhesion G protein-coupled receptor F3)
- AIF1L (allograft inflammatory factor 1 like)
- AMFR (autocrine motility factor receptor)
- ANKRD2 (ankyrin repeat domain 2)
- AQP2 (aquaporin 2)
- ARHGAP24 (Rho GTPase activating protein 24)
- ATP1A1 (ATPase Na+/K+ transporting subunit alpha 1)
- ATP1B1 (ATPase Na+/K+ transporting subunit beta 1)
- ATP5F1A (ATP synthase F1 subunit alpha)
- ATP6V1A (ATPase H+ transporting V1 subunit A)
- AVPR2 (arginine vasopressin receptor 2)
- BICDL1 (BICD family like cargo adaptor 1)
- BMP6 (bone morphogenetic protein 6)
- BSND (barttin CLCNK type accessory subunit beta)
- CASR (calcium sensing receptor)
- CDH16 (cadherin 16)
- CDKL1 (cyclin dependent kinase like 1)
- CGNL1 (cingulin like 1)
- CLCN5 (Cl-/H+ antiporter 5)
- CLCNKA (chloride voltage-gated channel Ka)
- CLCNKB (chloride voltage-gated channel Kb)
- CLDN10 (claudin 10)
- CLDN19 (claudin 19)
- CLDN8 (claudin 8)
- COBLL1 (cordon-bleu WH2 repeat protein like 1)
- COL4A4 (collagen type IV alpha 4 chain)
- CYFIP2 (cytoplasmic FMR1 interacting protein 2)
- CYS1 (cystin 1)
- DMAC2L (distal membrane arm assembly component 2 like)
- DNAJC11 (DnaJ heat shock protein family (Hsp40) member C11)
- DUSP9 (dual specificity phosphatase 9)
- EGF (epidermal growth factor)
- EMX1 (empty spiracles homeobox 1)
- ESRRB (estrogen related receptor beta)
- ESRRG (estrogen related receptor gamma)
- FECH (ferrochelatase)
- FXYD2 (FXYD domain containing ion transport regulator 2)
- FXYD4 (FXYD domain containing ion transport regulator 4)
- FXYD6-FXYD2 (FXYD6-FXYD2 readthrough)
- GABARAPL1 (GABA type A receptor associated protein like 1)
- GPAT3 (glycerol-3-phosphate acyltransferase 3)
- GRAMD1C (GRAM domain containing 1C)
- HIBADH (3-hydroxyisobutyrate dehydrogenase)
- HOXD8 (homeobox D8)
- HSD11B2 (hydroxysteroid 11-beta dehydrogenase 2)
- HSPA2 (heat shock protein family A (Hsp70) member 2)
- KCNJ1 (potassium inwardly rectifying channel subfamily J member 1)
- KNG1 (kininogen 1)
- LRIT3 (leucine rich repeat, Ig-like and transmembrane domains 3)
- MAL (mal, T cell differentiation protein (MAL blood group))
- MFAP3L (microfibril associated protein 3 like)
- MPC1 (mitochondrial pyruvate carrier 1)
- MRPS6 (mitochondrial ribosomal protein S6)
- MTMR10 (myotubularin related protein 10)
- NTN4 (netrin 4)
- OVCH2 (ovochymase 2)
- PAQR5 (progestin and adipoQ receptor family member 5)
- PDE1A (phosphodiesterase 1A)
- PFKFB3 (6-phosphofructo-2-kinase/fructose-2,6-biphosphatase 3)
- PLCL1 (phospholipase C like 1 (inactive))
- PPARGC1A (PPARG coactivator 1 alpha)
- PPP1R1A (protein phosphatase 1 regulatory inhibitor subunit 1A)
- PRDM16 (PR/SET domain 16)
- PRKAA2 (protein kinase AMP-activated catalytic subunit alpha 2)
- PRKN (parkin RBR E3 ubiquitin protein ligase)
- PRR35 (proline rich 35)
- PTGER1 (prostaglandin E receptor 1)
- PTGER3 (prostaglandin E receptor 3)
- RANBP3L (RAN binding protein 3 like)
- RAP1GAP (RAP1 GTPase activating protein)
- RPS6KA6 (ribosomal protein S6 kinase A6)
- SCIN (scinderin)
- SCNN1G (sodium channel epithelial 1 subunit gamma)
- SIM1 (SIM bHLH transcription factor 1)
- SLC12A1 (solute carrier family 12 member 1)
- SLC14A2 (solute carrier family 14 member 2)
- SLC16A12 (solute carrier family 16 member 12)
- SLC43A2 (solute carrier family 43 member 2)
- SLC5A3 (solute carrier family 5 member 3)
- SLC60A1 (solute carrier family 60 member 1)
- SLC6A12 (solute carrier family 6 member 12)
- SLC9A3 (solute carrier family 9 member A3)
- SLC9A4 (solute carrier family 9 member A4)
- SMIM5 (small integral membrane protein 5)
- SPTBN2 (spectrin beta, non-erythrocytic 2)
- TEK (TEK receptor tyrosine kinase)
- TFCP2L1 (transcription factor CP2 like 1)
- THSD7A (thrombospondin type 1 domain containing 7A)
- TMEM207 (transmembrane protein 207)
- TMEM213 (transmembrane protein 213)
- TMEM61 (transmembrane protein 61)
- TMEM72 (transmembrane protein 72)
- TSPAN33 (tetraspanin 33)
- UMOD (uromodulin)
- USP2 (ubiquitin specific peptidase 2)
- UXS1 (UDP-glucuronate decarboxylase 1)
- VEPH1 (ventricular zone expressed PH domain containing 1)
- WNK4 (WNK lysine deficient protein kinase 4)
- WNT9B (Wnt family member 9B)
- ZNF44 (zinc finger protein 44)
